decreased heme export from vacuole
Schizosaccharomyces pombe, PomBase single-locus phenotype annotations

A cellular process phenotype observed in the vegetative growth phase of the life cycle in which the occurrence of heme export from the vacuole to the cytoplasm is decreased.

Identifier: FYPO:0006890
Synonyms: decreased heme export from vacuole during vegetative growth; heme export from vacuole to cytoplasm; reduced heme export from vacuole
Parent terms: is a decreased vacuolar transport; is a abnormal nuclear import

Genes whose perturbation gives this phenotype (1):
- abc3 (multi drug resistance-associated protein abc3): abc3-P151A,C152A (amino_acid_mutation, Not assayed or wild type, cell growth assay) PMID:28193844
